Disease: Fatal congenital hypertrophic cardiomyopathy due to glycogen storage disease
Species: Homo sapiens
Database: Orphanet rare diseases and associated genes
Description: A rare glycogen storage disease characterized by fetal or neonatal onset of severe cardiomyopathy with non-lysosomal glycogen accumulation and fatal outcome in infancy. Patients present with massive cardiomegaly, severe cardiac and respiratory complications, and failure to thrive. Non-specific facial dysmorphism, bilateral cataracts, macroglossia, hydrocephalus, enlarged kidneys, and skeletal muscle involvement have been reported in some cases.
Identifier: ORPHA:439854
Parent terms: is a Glycogen storage disease with hypertrophic cardiomyopathy; is a Glycogen storage disease

Associated genes (1):
- PRKAG2 (protein kinase AMP-activated non-catalytic subunit gamma 2): disease-causing germline mutation(s), PMID:15877279 PMID:17667862
